# BRE1 E3 ubiquitin ligase complex

Organism: Macaca mulatta
Source: Gene Ontology annotations
Aspect: cellular component
Evidence codes: IEA electronic annotation

A homodimeric protein complex composed of the E3 ubiquitin-protein ligase BRE1. Plays a role in regulating association of RNA polymerase II with active genes.

Genes annotated directly (2):
- RNF20 (ring finger protein 20): part of, IEA
- RNF40 (ring finger protein 40): part of, IEA

Identifier: GO:1990352
Synonyms: BRE1 E3 ubiquitin-protein ligase complex; BRE1 oligomer
Parent terms: is a ubiquitin ligase complex
